# measles

Organism: Homo sapiens
Source: Harmonizome dataset GeneRIF Biological Term Annotations
Set type: biological term
Association: gene-biological term associations from literature-supported statements describing functions of genes
Measurement: association by literature curation

A viral infectious disease that results_in infection located_in skin, has_material_basis_in Measles virus, which is transmitted_by contact with oronasal secretions, or semen of an infected person. The infection has_symptom fever, has_symptom cough, has_symptom coryza, has_symptom conjunctivitis, and has_symptom maculopapular, erythematous rash. (Human Disease Ontology, DOID_8622)

Genes (47):
- ACTB (actin beta)
- ADAR (adenosine deaminase RNA specific)
- BSG (basigin (Ok blood group))
- CD14 (CD14 molecule)
- CD207 (CD207 molecule)
- CD209 (CD209 molecule)
- CD46 (CD46 molecule)
- CXCL8 (C-X-C motif chemokine ligand 8)
- EIF2AK2 (eukaryotic translation initiation factor 2 alpha kinase 2)
- ERBB2 (erb-b2 receptor tyrosine kinase 2)
- HLA-B (major histocompatibility complex, class I, B)
- IDO1 (indoleamine 2,3-dioxygenase 1)
- IFIH1 (interferon induced with helicase C domain 1)
- IFNA1 (interferon alpha 1)
- IFNAR1 (interferon alpha and beta receptor subunit 1)
- IFNB1 (interferon beta 1)
- IFNG (interferon gamma)
- IL12A (interleukin 12A)
- IL12RB1 (interleukin 12 receptor subunit beta 1)
- IL15 (interleukin 15)
- IL1B (interleukin 1 beta)
- IRF1 (interferon regulatory factor 1)
- IRF3 (interferon regulatory factor 3)
- JAK1 (Janus kinase 1)
- MS4A1 (membrane spanning 4-domains A1)
- MX1 (MX dynamin like GTPase 1)
- NECTIN1 (nectin cell adhesion molecule 1)
- NECTIN4 (nectin cell adhesion molecule 4)
- NLRP3 (NLR family pyrin domain containing 3)
- PRDX1 (peroxiredoxin 1)
- RAF1 (Raf-1 proto-oncogene, serine/threonine kinase)
- RCHY1 (ring finger and CHY zinc finger domain containing 1)
- RELA (RELA proto-oncogene, NF-kB subunit)
- RIGI (RNA sensor RIG-I)
- SHCBP1 (SHC binding and spindle associated 1)
- SLAMF1 (signaling lymphocytic activation molecule family member 1)
- SLC5A5 (solute carrier family 5 member 5)
- SPHK1 (sphingosine kinase 1)
- SQSTM1 (sequestosome 1)
- STAT1 (signal transducer and activator of transcription 1)
- STAT2 (signal transducer and activator of transcription 2)
- TLR2 (toll like receptor 2)
- TLR3 (toll like receptor 3)
- TLR4 (toll like receptor 4)
- TLR7 (toll like receptor 7)
- TLR8 (toll like receptor 8)
- TRIP6 (thyroid hormone receptor interactor 6)
